Transcription factor: SPEN (spen family transcriptional repressor)
Species: Homo sapiens
Database: ChEA3 tissue library, circulatory
Content: genes co-expressed with the factor in samples of this tissue

Co-expressed genes (299):
WNK1, NIPBL, KMT2A, PRDM2, HIPK2, RBM33, EP300, SETD5, GPATCH8, CREBBP, DNHD1, ATXN2, NR2C2, MECP2, BLTP3A, AFF4, SRRM2, NCOA6, PPTC7, MLLT10, SMG1, ATXN7, ANKHD1, AGO2, BPTF,
KMT2D, C2CD3, TRIM56, GOSR1, PHF12, NFAT5, ASH1L, KMT2C, HECTD4, AAK1, POGZ, NFX1, FAM135A, GOLGA4, LATS1, CRTC3, TUT4, ZNF782, ARHGAP26, SCAF11, DHX36, ZNF445, SOS1, SETD2, NPIPB4,
LPP, USP49, CTD-2010I16.1, ZNF592, MCF2L, AL590762.10, PRRC2C, NCOR1, ZNF750, MYORG, ZNF800, AKAP13, CFLAR, CARINH, OTUD4, RNF115, LONRF2, ARID1A, QKI, NPIPB5, VPS13D, PALM2AKAP2, RBPMS2, PEAK1, DCUN1D2,
FNIP2, STRN, MPPED2, MED13L, PDE7A, HIPK3, NUTM2B, AC024560.3, WAC, MAK, ZNF814, SPDYE16, SON, ARL17A, CBLB, DYNC2I1, ATP11A, SPDYE5, PDK4, KLF9, PARP6, ARHGAP5, CLMN, DUSP16, PIKFYVE,
CICP14, ANKLE1, ASB4, DPY19L2P2, ABI2, TTBK2, SYNE2, ASB14, CYB5R5, STK33, ADGB, TNS1, CBFA2T2, PROX1, CSPG4P12, DGKD, ZNF154, HMBOX1, MSI2, FAM13B, PFKFB2, OLA1P3, ZNRF2, ARID1B, ZNF529,
AP000347.2, C4BPB, REV3L, MUC20, SYT2, B4GALNT2, NPIPB9, RGSL1, PCNX1, CACNA1C, GOLGA2P5, CCDC83, CEP95, NCBP3, SAMD4A, ZNF347, PUM2, RCOR3, CPEB4, KTN1, MKLN1, IGFL4, FAM193A, PER1, CCDC125,
NEU3, ZBTB16, DCAF10, STAG3L5P, AC008072.1, CERS6, ATP8A2P2, ZBTB21, UNC80, KCNQ1, HEYL, TLL2, RP11-453N18.1, SPAG9, POLR2J2, ATP2A2, RASEF, RAB21, KCNB1, REDIC1, HOOK1, SZT2, NUFIP2, EFCAB5, DGKH,
USP34, TTC7B, BMP8B, PTPN12, FOXN3, DNM1P51, RP11-308D16.2, CASZ1, ZNF106, VNN3P, CDK12, ACOT11, RP11-9J18.1, RP11-203I2.2, APOL4, KALRN, EP400P1, C8orf34, LRCH1, SPARCL1, GALNT17, HLA-L, SECISBP2, TTC34, RP11-157K17.5,
RPRD1B, COBL, AKR1B15, CTD-2554C21.2, STARD9, KCNJ13, ZCCHC14, CNKSR3, UBN2, BMPR1AP1, GARNL3, CAPS2, CDKL5, RP11-484L7.2, TIGD1, TPH2, BMS1P1, KCNIP2, RP3-449O17.1, UBR3, RERE, ZNF551, USP54, PCGF5, GOLGA2P11,
ACSM2A, GPR17, MYPN, SLC1A3, TASOR2, CYB5R4, RP11-18B3.2, NPY6RP, RP11-206L10.2, NTRK3, GALR1, LRRTM2, POU2F1, MYO18B, BRAF, PPM1L, PAXIP1, SMG1P3, PPP1R12B, IRS2, SPDYE10, SULT1C5P, CFL1P1, RP11-315D13.1, MESTP1,
EDNRB, ERVW-1, RSF1, AC005105.2, PHIP, FGF13, AGO3, SIK2, GATAD1, RP11-188C12.2, LINC02898, PALLD, ZNF550, LASP1NB, STAG3, AGL, SEMA6A, SERPINA10, BMS1P17, NEURL1B, MICAL3, TMEM63A, LPL, MYSM1, TMEM14EP,
IFIT1B, PRKAA2, SNX18P3, TSC22D2, CTD-2311M21.2, UBAP1L, NXNL2, EPPIN, RPS20P22, SYNM, SHPRH, ZNF44, HECTD2, PTGER3, PLCL2, DGKG, RGS6, RRAGD, FOXJ3, OPA3, SORCS1, JAK2, FAM47E, NPAP1
